Gene list: MP_EMPTY_DECIDUA_CAPSULARIS
Species: Mus musculus
Database: MSigDB 2026.2.Mm, Mammalian Phenotype Ontology
Description: the implanted embryo normally covered opposite the placenta by uterine mucosa and epithelium following implantation is missing, suggesting the embryo died early during implantation but after the decidual response and modification of uterine stromal cells
Exact source: MP:0009687

Members (22):
Brca1 Btf3 Cdh1 Cops2 Cxxc1 Eif3f Fgf4 Gpx4 Hspa5 Mdm2 Mga Pold2 Prmt1 Rint1 Taf12 Taf13 Taf5 Trim59 Upf1 Zc3h4 Znhit1 Znhit2
